# positive regulation of protein metabolic process (GO:0051247)

Organism: Caenorhabditis elegans
Source: WormEnrichr library GO Biological Process AutoRIF Predicted zscore
Set type: genes predicted for the term from their co-expression with genes already linked to it

Genes (200):
abts-3 ace-2 acy-1 acy-3 aex-3 apa-2 arcp-1 atgp-1 B0198.3 bam-2 bug-1 C34F6.10 camt-1 cca-1 ccb-1 cdh-1 cest-19 cfi-1 che-12 che-3 cla-1 clip-1 cpna-5 cst-2 daf-5
daf-8 deb-1 dep-1 dgk-1 dgk-3 dip-2 dlk-1 dnbp-1 dyc-1 dyn-1 dys-1 egl-10 egl-19 egl-2 egl-30 egl-8 exc-7 F26F12.3 F28C1.3 F28E10.1 F32B5.7 F33G12.6 F39C12.1 F43B10.1 feh-1
fln-2 fmi-1 fmil-1 frm-3 frm-7 gap-1 gbb-1 gei-8 gfrl-1 gpcp-1 grk-2 H11E01.3 hda-4 hif-1 hlb-1 ilcr-1 inx-1 inx-10 jac-1 jnk-1 jph-1 K05F1.6 K09F5.6 kcc-2 kin-1
kin-2 kin-29 klc-2 klp-4 kpc-1 lad-2 let-526 lev-10 lin-14 lin-17 lin-2 lin-59 lrk-1 lst-6 M02E1.1 madd-2 magi-1 max-1 mca-3 mef-2 mgl-2 mig-38 mig-39 miz-1 mlk-1
mpz-1 myrf-2 nca-2 nep-11 nep-2 nep-21 nhr-1 nlg-1 nlr-1 nrx-1 olrn-1 pac-1 par-1 pat-2 pde-1 pde-4 pde-6 pdfr-1 pitp-1 plc-1 plx-1 plx-2 pry-1 ptp-1 ptp-3
qui-1 rbc-1 rbf-1 rgs-6 rhgf-1 rig-3 rig-6 rpi-2 rpm-1 rpy-1 sad-1 sem-4 shn-1 slo-1 sma-9 spc-1 spv-1 sup-37 syd-1 syg-1 T04C9.1 T13H5.1 T23F2.2 T28D6.4 tag-278
ten-1 tmc-1 tmem-24 toe-4 tom-1 tpa-1 tub-2 twk-2 twk-39 uig-1 unc-10 unc-103 unc-104 unc-105 unc-13 unc-14 unc-16 unc-18 unc-2 unc-31 unc-33 unc-36 unc-41 unc-44 unc-49
unc-53 unc-68 unc-7 unc-70 unc-73 unc-77 unc-79 unc-80 unc-82 unc-83 unc-9 vab-10 W03G11.4 W06H8.6 wdfy-3 wdr-62 Y39G10AR.11 Y43F8C.3 Y54G2A.26 Y64G10A.7 zag-1 ZC190.4 zfh-2 zfp-1 zoo-1
